Organism: Macaca mulatta
Source: Gene Ontology annotations
Aspect: cellular component
Evidence codes: IEA electronic annotation; ISS sequence or structural similarity

Genes annotated directly (2):
- MACO1 (macoilin 1): located in, IEA; ISS
- UBA1 (ubiquitin like modifier activating enzyme 1): colocalizes with, IEA

Genes annotated directly: located in, IEA (7):
CCDC47 PI4KB PLOD1 PLOD2 SUCO TMEM97 ZC3H12A

Further genes annotated to more specific terms (8):
SEC61A1, SEC61B, ALG5, EPM2A, SEC61G, SEC63, SRPRA, SRPRB

GO term: rough endoplasmic reticulum membrane
The lipid bilayer surrounding the rough endoplasmic reticulum.
Identifier: GO:0030867
Synonyms: RER membrane; rough ER membrane
Parent terms: is a endoplasmic reticulum membrane; is a bounding membrane of organelle; part of rough endoplasmic reticulum
Child terms with annotated genes: signal recognition particle receptor complex (2); endoplasmic reticulum Sec complex (1); translocon complex (3); cytoplasmic side of rough endoplasmic reticulum membrane (2)
